GO0042428 serotonin metabolic process
Rattus norvegicus, miEAA, miRWalk GO mature

microRNAs (1):
- rno-miR-132-3p
